Organism: Bos taurus
Source: Gene Ontology annotations
Aspect: biological process
Evidence codes: IEA electronic annotation

Genes annotated directly (2):
- ABCA1 (ATP binding cassette subfamily A member 1): involved in, IEA
- SMAD7 (SMAD family member 7): involved in, IEA

Further genes annotated to more specific terms (7):
ASS1 KLF2 KLF4 MAPK7 NFE2L2 NOS3 XBP1

GO term: response to laminar fluid shear stress
Any process that results in a change in state or activity of a cell or an organism (in terms of movement, secretion, enzyme production, gene expression, etc.) as a result of a laminar fluid shear stress stimulus. Laminar fluid flow is the force acting on an object in a system where the fluid is moving across a solid surface in parallel layers. As an example, laminar shear stress can be seen where blood flows against the luminal side of blood vessel walls.
Identifier: GO:0034616
Parent terms: is a response to fluid shear stress
Child terms with annotated genes: cellular response to laminar fluid shear stress (7)
